regulation of epithelial to mesenchymal transition involved in endocardial cushion formation (GO:1905005)
Mus musculus, miEAA, GO Annotations indirect mature

microRNAs (4):
- mmu-miR-130b-3p
- mmu-miR-181b-5p
- mmu-miR-29b-2-5p
- mmu-miR-29b-3p
